Disease: Noonan syndrome with multiple lentigines 3
Species: Mus musculus
Database: Alliance of Genome Resources disease annotations
Description: A Noonan syndrome with multiple lentigines that has material basis in heterozygous mutation in the BRAF gene on chromosome 7q34.
Identifier: DOID:0080550
Synonyms: LEOPARD syndrome 3; LPRD3
Parent terms: is a Noonan syndrome with multiple lentigines
Evidence codes: IEA electronic annotation

Associated genes (1):
- Braf (B-Raf proto-oncogene, serine/threonine kinase): implicated via orthology, IEA based on BRAF (Hsa)
